hormone receptor binding (GO:0051427)
Mus musculus, miEAA, GO Annotations indirect mature

microRNAs (5):
- mmu-miR-135a-5p
- mmu-miR-135b-5p
- mmu-miR-1a-3p
- mmu-miR-335-3p
- mmu-miR-543-3p
